Gene list: respiratory chain complex iii
Species: Homo sapiens
Database: Harmonizome dataset COMPARTMENTS Text-mining Protein Localization Evidence Scores
Description: A protein complex that transfers electrons from ubiquinol to cytochrome c and translocates two protons across a membrane. The complex contains a core structure of three catalytic subunits: cytochrome b, the Rieske iron sulfur protein (ISP), and cytochrome c1, which are arranged in an integral membrane-bound dimeric complex; additional subunits are present, and vary among different species. (Gene Ontology, GO_0045275)
Set type: cellular component
Association: protein-cellular component associations from automated text-mining of biomedical literature
Measurement: association by text-mining

Genes (206):
UQCRFS1 UQCRC2 CLEC3A CLEC2B CLEC10A UQCRB UQCRQ BCS1L UQCR10 FES NDUFA5 UQCRC1 CDSN TTC19 CS SOD2 ACO2 NDUFA1 DHODH CYC1 COQ2 CAT COX6B1 LYRM7 SLC25A51
PTCD2 ATP5PO PSMA8 COQ9 CRYZ DECR1 HIF1A COX4I2 PMPCB MXD3 SCO1 RTN4IP1 ACBD6 PSMA4 ACTBL2 COQ6 COQ3 COX10 NDUFB4 UQCC3 NDUFS8 SDHB COX4I1 COQ5 PRDX5
MRPL49 CYCS OGDH ROMO1 NDUFS3 PDSS2 MRPS27 MIPEP SAMHD1 GPX1 PLEKHM3 ALDH1L2 H2BC10 H2BC8 H2BC6 ARPP21 ATP12A CASP3 ATP4A IMMT TMEM70 MIR210 COQ8A NOC2L RIC8A
BTD SCO2 PPP1R14A TEAD2 MTG1 NDUFS7 MRPL40 SIRT3 GPX5 GPX4 DNAH8 CDH22 TAFAZZIN TUBB6 TFAM GPD2 CCDC62 NDUFA6 COX7C ATP5F1A ATP5F1B NDUFS2 MTRFR UQCRH GATB
SDHC UCP3 SDHAF1 TXNDC12 ACADS PTCD1 PTCD3 GPD1L DHX9 ZDHHC8 ATP6V1A NQO1 HFE SLC25A27 PSMA3 FBXO44 EGLN1 CPT2 ACRBP PON2 SEMA3D BDH1 DLD ALAS2 ERP29
TIMM23 NPTX2 PSMA6 PGS1 MFN2 COQ4 ATP6V1H MECP2 UCP2 NDUFS4 IDH2 NHERF4 GTF3C1 PSMA5 ETFB PDZD2 MAPK13 MTRF1L NUBPL NDUFA12 NOX4 CEBPZ COX6A1 ALAS1 SLC49A4
LDHA FETUB UST COX15 GPR176 MYL11 HESX1 COXFA4 IKZF3 INS ELAC2 MTRF1 SHMT1 PPARGC1A COX6C OXA1L SURF1 PLOD1 PRDX2 HSPB1 PSMA1 COX7A1 STOML2 HIF3A TNF
HSPD1 CASP9 CREB1 OXCT1 CFL1 ATP5MC3 MT-ATP8 SDHD UBE3A IGLL5 SLC25A1 JDP2 MTSS1 FCF1 CPLX1 ATP5IF1 ISCU RGMA REV1 REV3L GLDC MAP2K3 SDHA TRPA1 PRODH
VEGFA TXNRD2 P2RX2 CELSR3 SLC2A1 SLC6A7
